Organism: Homo sapiens
Source: ChEA3 tissue library, heart
Content: genes co-expressed with the factor in samples of this tissue

Co-expressed genes (300):
OR2A25 AJ239318.1 UGT2B26P TUBA3GP RP11-1267H10.4 OR5AN2P CYP2G2P ABCD1P4 RP11-12A20.11 RP11-589M4.2 LCE3D SPRR1A RP1-232L24.2 RP11-293F5.8 IGHJ2 HMGN2P9 LCE2C RP11-578C11.2 FDPSP5 OR2AT2P CRCT1 OR10R2 CTD-2158P22.4 RP11-588H23.5 RP11-440I14.4
VENTXP7 SEPTIN14P4 VN1R37P ARMH2 RP11-179A10.3 OFD1P5Y AC018867.1 FAM166AP3 AC083855.5 HORMAD2 DNAJB8 FAM236A TP53TG3GP AL008723.1 DAZ2 FAM25C SERPINB13 OR10D1P RP11-513O17.1 RP11-569D9.5 CICP20 RP11-402L1.12 PTCHD3P3 RPL32P9 DCDC2C
RP11-748L13.7 RP11-546B8.6 RP11-69A21.2 RP11-351O2.2 OR10J7P OR7H2P LORICRIN OR4C9P ZSCAN5C RP5-1099C19.2 FCF1P4 RP11-472G23.3 UGT2B25P AC171558.2 OR4A45P RAET1M LCE1A IGHV4-55 OR3A5P RP11-350E12.6 OR1D3P RP11-133N21.12 CTC-457E21.10 OR10J2P FRG2DP
RP11-425D10.1 IGLJ1 RP11-218E15.1 RP11-364P2.2 RP11-690C23.4 RP11-973N13.5 SETP15 RP11-424E7.6 SCGB2A2 AHCYP8 AC125634.1 TRAJ18 LARP7P2 OR56A7P RETNLB TAS2R62P KRT31 IGHJ6 RP11-459D22.1 CTD-2302A16.2 CH17-53B9.4 FGFR3P5 OR5BR1P AC004066.2 R3HDM2P2
RP11-570J4.1 RP11-10F11.4 RP11-569A2.2 PPP1R2P5 AC073150.6 RP11-822E23.4 HMGN2P24 ZSCAN5B CRYZP2 VENTXP3 AC016991.1 MTRF1LP2 OR10Q1 RP11-388E23.3 PRYP6 KLK9 RP11-597M17.2 AC006335.2 OR56A1 OR1D5 OR7E10P CTC-308K20.4 RP11-101P17.15 VN1R104P PAGE5
OR4C10P OR56A3 RP11-618I10.1 RAC1P9 XKRYP6 CCER1 FOXI1 CALML5 AC087499.9 SUMO2P10 RP11-59H1.1 OR5AK1P NBPF22P AC087499.7 TTTY25P RP11-295P22.2 RPL23AP12 USP9YP13 FKBP4P6 RP11-146D12.6 RP11-327I22.3 RPSAP65 NCAPGP2 NPIPB1P GLULP4
OTOP3 RP11-296I10.5 RP11-746M1.2 RP11-129G17.2 RP13-461N9.2 RP11-746M1.8 MTND1P16 TPTE2P4 AC005041.11 AF001550.9 OR4A46P NXF4 RP11-708J19.3 SPATA31D1 SPEM1 AC008694.3 ABBA01000934.1 RP11-392L5.2 RP11-10F11.2 AC064853.3 PSMA2P3 RBBP4P4 KRTAP7-1 CTC-260E6.9 RPL23AP88
AKAIN1 RP11-404O13.4 OR5BD1P DPPA3P3 RPL23AP20 RP11-215A19.2 RP11-224O19.5 OR5AK2 AC011999.1 RPS10P16 ZSCAN5DP SNX18P5 OR7E46P MRPL35P1 SUMO2P20 OR7E104P LSP1P2 RP11-1006G14.5 CSAG4 RPS12P23 RP11-338C15.2 DUXAP4 IGLVIVOR22-2 CTD-2542C24.14 RP5-892G5.2
KRT85 AC005822.1 FDPSP1 IGLL3P PHB1P18 NRBF2P3 AC007327.6 CYP4A27P LGALS9DP SNRPCP13 XKRYP3 RP11-112J1.3 RP11-368M16.6 IGKJ3 RP11-597A11.4 HMGN2P8 RP11-459O16.7 RP11-96L14.8 TRBV11-1 FAM86KP RP11-180P8.5 RP11-107K17.2 MYL6P1 SERPINA15P FRMD8P1
MTND1P3 RP3-509I19.6 RP11-15B17.2 RP11-153M7.1 RPL23AP30 ST13P3 CYP4F60P SYT14P1 RPL17P1 OR7E106P AC000041.10 RPL23AP15 RP13-52K8.1 OR4A42P OR4A40P TRAJ54 TUBAP4 IGHVII-44-2 IGKV1-16 AC004840.8 RPL7P60 AC003958.1 KRT41P SPATA20P1 RPL23AP26
AC013444.1 SPRR1B KRT18P35 NUTF2P7 OR1H1P XXBAC-BCX360G3.2 XXBAC-BPG554J19.2 NXF5 RP11-481L19.2 IGHJ3 HSD3BP2 XXYAC-YRM2136_A.2 RP11-794C22.2 KRT8P40 RP11-386G11.11 ASCL4 GS1-124K5.7 UOX AC079355.1 MYL6BP1 AC126365.1 RP11-481L19.3 CTD-3116E22.6 NXF2 RP3-522P13.1
CTD-2560C21.1 DEFB4B FAM74A4 U82670.9 RPSAP37 C1DP5 AC171558.1 RP11-34H11.6 RP11-345J4.1 OR1P1 OR7E39P RP3-354J5.3 PTCHD3P2 RP11-463C8.4 ST13P11 RPL23AP55 OR13Z2P OR10Q2P OR5D3 TRMT112P5 OR9I3P OR8A3P CWH43 RP5-849L7.1 OR4A2P

Transcription factor: ZNF705B (zinc finger protein 705B)
